Gene set: TE1 OESOPHAGUS
Species: Homo sapiens
Database: Enrichr library Cancer Cell Line Encyclopedia
Set type: genes highly expressed in a cancer cell line relative to other lines
Resource: https://portals.broadinstitute.org/ccle/home

Genes (58):
CPA4 KLK5 KCNG3 LOC100506272 ACTL8 TMEM40 DIAPH3 ALX3 NR4A1 SLC19A3 DGCR5 M1AP SNRPD3 GABRD TRMT61B SLC1A3 KRTAP3-1 DYNC2H1 LHX5 LOC100507642 MAPK1 LOC100506327 EGR4 ESS2 LOC541472
KRT81 SUSD2 SNAP29 HERPUD2 URGCP RYR1 SRPK3 KL H1-1 KLHL7 KCNS1 AVPR2 GATA5 CFAP300 RUFY2 COL8A2 ADAMTSL4 GPRIN2 OLR1 MROH2A CARD9 KLF14 LOC643650 KLRD1 DCUN1D5
HPCAL4 FABP3 SOX15 PCSK6 ATF3 SLC7A4 SF3B6 CILP2
